Organism: Homo sapiens
Source: Enrichr library Enrichr Users Contributed Lists 2020
Set type: gene lists contributed by users
Resource: https://maayanlab.cloud/Enrichr

Genes (763):
SF3B6, HPSE, ALOX5, GLRX, CREB5, HSBP1, LILRA4, TICAM1, GNG5, PGAM4, TMSB4X, HSPB1, PEF1, WBP2, ARF3, TREM1, PGAM1, C5AR1, CST3, PSMA7, VASP, DRAP1, PDLIM7, IL17RA, RPS27L,
CAPN1, FTL, MKNK1, HCAR3, MAFB, TXNDC17, PSMB8, CMTM1, CYSTM1, CLU, CTSD, LRRC25, UBE2D3, GSDMD, PSAP, P4HB, UNC119, NUDT5, DYSF, FGR, LAMTOR2, SDCBP, PTPN6, ELOVL1, LMAN2,
IFITM3, CD177, CSK, MT1X, LAIR1, CAMP, TREML1, SIGLEC16, TMEM167A, ARPC3, GBP5, TNFRSF1A, RTN3, CLEC12A, APMAP, ADAR, LILRA1, ACSL1, RNF181, MLX, LDHA, ARHGEF40, SEC61B, MNDA, IFITM2,
UPP1, GOLGA7, PSME2, FAS, WAS, GSTK1, NOP10, CNBP, TSEN34, MYL6, TPI1, ANXA1, RGS2, TCF25, ATOX1, ARHGAP1, SLC31A2, ARG1, BTG1, PIK3CD, SERPINB1, PRKD2, LCN2, MIEN1, GPX1,
TMEM205, STX11, VPS28, MSN, SUMO2, MRPL53, DHRS7, ALDOA, LCP2, SELL, RAC2, FLOT2, KDELR1, CLTA, PSG9, PSMB3, SULT1A3, MAPKAPK3, CASP5, RBCK1, SZRD1, TMBIM6, TWF2, NDUFA3, SASH3,
PROK2, NFE2, TUSC2, RABAC1, PRTN3, TIMM17B, SIGLEC11, LST1, GYG1, RBP7, MBOAT7, XAB2, TRIB1, VAPA, FLVCR2, MOB3A, TMEM219, EMP3, KRT23, PGLYRP1, FBXO6, S100A6, NMI, SAP25, NOSIP,
ARSA, TYMP, MED28, S100A8, AQP9, FLOT1, BCKDK, P2RX1, SEMA4A, SF3B2, PPBP, EIF1B, TRIM27, CD68, GNG5B, COXFA4, NADK, NDUFB9, DUSP1, SAMSN1, NDUFB7, NR1H2, RHOC, SRPK1, RHOG,
NDUFA11, CFP, PSMB4, CSTB, IFIT2, SLC44A2, PHF21A, IL1RN, ORAI3, CHCHD2P9, FCGR1BP, GDI1, UBASH3B, RNASE3, GLIPR1, HMGB1, MAPK3, GNG2, NDUFAF3, STAT3, CD48, ARHGEF2, SIRPG, FXYD5, CXCR2,
PLEK, SULT1A1, ALOX5AP, MAP1S, PSME1, LILRB2, SPI1, DDAH2, BUD31, CASP1, TNIP1, FCN2, VDR, ARHGAP9, PSG8, PTAFR, CDC42EP2, IMPDH1, TIMP1, TNFRSF10C, OSCAR, ZNF384, PRR13, SOD2, SECTM1,
GPSM3, ILK, MTERF1, RPL36A, RASGRP4, ELANE, RGL2, PADI4, CD164, RNF114, TSTD1, TALDO1, HMGN2, SP110, IL2RG, CYB5R3, FAM32A, NDUFA2, SCAMP2, BIN2, CD14, DAZAP2, RAB1C, TNFRSF10A, CD59,
CAP1, CTSG, UQCRH, SULT1A2, IL16, NPC2, CDC37, CD44, FGL2, LILRA5, PRR14, TNFSF13, PSTPIP1, ANXA3, LILRB5, ERICH1, GRINA, LAT2, RAB7A, CD53, SRP14, UNC13D, DNAJC15, NCF4, DYNLRB1,
GMFG, PYHIN1, HCK, SUPT4H1, ARAP1, PTPRC, ZNF385A, GNA15, RGS19, SNAP29, PSG3, SYNGR2, MMP9, SEC61G, SLPI, ZNF655, ABRACL, UQCRQ, IFI30, FLII, RSAD2, ARHGDIB, TNFSF10, PSMB5, ADGRG3,
FCGR1A, STXBP2, MS4A6E, EPSTI1, ARL11, DBI, PLD3, POLR2F, TMEM59, DNAJC14, GBP3, SPACDR, ERGIC1, JTB, HACD4, RETN, IRF7, IST1, LILRA3, POLR2L, SAT1, TCIRG1, CCR1, CEACAM6, CD37,
ACTB, RNF38, SCO2, HTRA2, HRH2, LGALS1, GRN, S100A11, CLEC4A, ISG20, ZFR, BSG, VAMP5, FOS, SLC19A1, CXCR1, LAMTOR1, TMEM120A, SIPA1, RNF167, ZNFX1, CIMAP1B, TNFSF13B, ACTN4, SELPLG,
MYO1F, MANSC1, EVI2A, ITGAX, TNFRSF1B, SRGN, NARF, RAB24, ATP6V1G1, MYL9, QPCT, HCLS1, TUBA1A, PRELID1, PDCD6, ANXA11, TMUB1, EVI2B, CHMP5, CAMTA2, UQCRB, TNNI2, SLC25A44, CEACAM3, GSTP1,
C1RL, SSR2, OSM, SLC9A1, CHCHD2, PLBD1, RALY, LITAF, GSTO1, ARRB2, ATP6AP1, LSM10, CALM1, ROPN1L, CAPG, UQCRHL, PSG6, CEACAM1, PRDX5, RARA, BCL2A1, RAB1B, CCND3, NAMPT, C1QA,
LTBR, NAA38, RHOB, MT2A, PSG4, S100A10, ZFP36L1, PLSCR1, RAB3D, ITGB2, NLRP1, LIMD2, ATG3, ADGRE5, IMPA2, FOLR2, CXCR4, PTGS1, TSC22D3, P2RY13, RPL36AL, RAB2A, DYNLT1, TBCA, TCN2,
MYADM, GBP2, AGTRAP, PSMB10, CASP4, PSMB9, SLC35H1, CEACAM5, ITM2B, HMOX1, LILRB1, CLEC4D, IFI35, LRP10, TMEM258, NRBF2, CNOT1, GAB3, MROH6, LGALS9, ACTG1, DOK3, SHKBP1, CD82, PSG7,
PFN1, MTHFS, SIGLEC10, TPP1, HM13, FCGRT, PRAM1, UQCR10, GCA, CST7, BLVRA, CDA, VPS37B, NCF2, ROMO1, UQCR11, HCAR2, MCL1, SUB1, AIF1, HERPUD1, ATP6V0B, SEC62, SH3GLB1, TMA7,
BRK1, IL1B, HMGB2, BATF, SIRPB1, NFKBIA, LAPTM5, NDUFB4, SH3BP2, CYBA, LYZ, FPR1, C1QB, ITGAL, LILRA6, ZNF414, ANKRD22, CDC42EP3, MSRB1, BLCAP, CEACAM4, IGSF6, KIAA0040, TOM1, CLEC4E,
TMBIM1, SRA1, BID, TSPAN4, RAB27A, TYROBP, NFAM1, ERP29, HSH2D, EWSR1, RAB11B, FERMT3, CDC42SE1, TFE3, NAIP, IGFLR1, NAA60, TNFRSF10D, CHMP2A, FES, ACTN1, ARHGDIA, TKT, HSPA1A, S100A4,
IRF9, B2M, ADGRE2, SH3BGRL3, ABTB1, B3GNT8, PSMD4, PXN, CD55, LRPAP1, KXD1, RNASET2, GNG11, RNASE2, LSP1, ADM, ZNF592, TAPBP, PPP1R18, U2AF2, B9D2, TRAPPC1, TMEM40, EXOSC4, TMEM91,
GP9, CNN2, ARF1, MMP25, CD300A, EIF4G2, UBE2L6, RSPH9, TUBA4A, CAPZB, TNFRSF10B, CLIC1, FCER1G, IER2, ITGAM, VAMP8, ATP6V0D1, MS4A6A, BCL6, OAS1, GABARAP, MED15, PPIB, BLOC1S1, CTSS,
AIM2, FAAP20, ZFP36, OAZ2, BAZ1A, MOB1A, GNG10, FCN1, SCAND1, SMAP2, UBE2D1, TREX1, CTSC, FTH1, STAT2, TMBIM4, PTPRE, PNRC1, ARID3B, PYGL, ANPEP, IFIT3, RGS3, SULT1A4, MX1,
SH2D3C, IL1R2, PF4, CNOT3, NDUFB8, ZDHHC12, SNX20, LRG1, TNFAIP6, ENSA, ZYX, LTB, CEACAM7, CFLAR, EMC6, REEP5, MRPL52, GRB2, COX5B, CTDNEP1, POR, APH1A, NAPA, PLAUR, LGALS9C,
HSD17B11, JUNB, FOLR3, NDUFS7, XRCC1, FCGR2A, FCGR3B, RTP4, TSPO, ATP6V1F, RAVER1, MLF2, DOCK8, TGFB1, SLC11A1, HAUS4, KCNJ15, C1QC, SERPINA1, GABARAPL2, MYL12A, GBP1, PYCARD, DGAT2, OTUB1,
IFITM1, GPR84, G0S2, TMEM140, RNF149, LAMP2, KLF2, CXCL16, LILRA2, TMC4, ALPL, CLPTM1, CA4, SERF2, RNF24, APBB1IP, PET100, S100A9, KLF6, GAPDH, LAMTOR4, PSENEN, NDUFA13, HP, THEMIS2,
LTB4R, CCNDBP1, CSF3R, IL4R, CLEC7A, CFL1, ZNHIT1, IRF1, GIMAP4, MYD88, PLP2, VIM, CSTA, CYTH4, FCGR3A, ISG15, HNRNPK, PLIN3, CSF2RB, TRAPPC5, GSN, LY96, SERPING1, COX6B1, DNAJC4,
GLIPR2, PSG1, PILRB, CTSB, DTX2, PLAC8, PKM, CTDSP1, COX7B, IER5L, GNAI2, OST4, CPPED1, ARPC5, CNPY3, COX6A1, ATP6V0E1, FKBP1C, WWP2, TRIM25, ARF5, HPR, RHOA, GAA, TMEM179B,
UBC, NINJ1, PF4V1, CD63, COX8A, PLCB2, OASL, CTSA, SHISA5, BRD2, WDR83OS, UBL5, EIF1, YWHAB, RAB5C, NQO2, LGALS9B, FKBP1A, WIPF1, TAGLN2, DNTTIP1, SPDYE4, CORO1A, NUMB, MX2,
TXN, NKIRAS2, TMA7B, MYL12B, LAIR2, FSTL4, NMT1, ANAPC11, GM2A, PSMB1, RNASE1, PGD, SERP1

Gene set: It is my first use, main to test this GO enrichment tool.
